Organism: Homo sapiens
Source: Harmonizome dataset GeneRIF Biological Term Annotations
Set type: biological term
Association: gene-biological term associations from literature-supported statements describing functions of genes
Measurement: association by literature curation

Genes (45):
- FMR1 (fragile X messenger ribonucleoprotein 1)
- SMG1 (SMG1 nonsense mediated mRNA decay associated PI3K related kinase)
- CRP (C-reactive protein)
- OXTR (oxytocin receptor)
- IDO1 (indoleamine 2,3-dioxygenase 1)
- IL6 (interleukin 6)
- DRD3 (dopamine receptor D3)
- TNF (tumor necrosis factor)
- CRH (corticotropin releasing hormone)
- HTR2A (5-hydroxytryptamine receptor 2A)
- POMC (proopiomelanocortin)
- PRL (prolactin)
- NIPA1 (NIPA magnesium transporter 1)
- NPPA (natriuretic peptide A)
- PABPN1 (poly(A) binding protein nuclear 1)
- GH1 (growth hormone 1)
- MAPT (microtubule associated protein tau)
- SELP (selectin P)
- PENK (proenkephalin)
- SELL (selectin L)
- GABRA6 (gamma-aminobutyric acid type A receptor subunit alpha6)
- LEP (leptin)
- FKBP5 (FKBP prolyl isomerase 5)
- AGT (angiotensinogen)
- NIPA2 (NIPA magnesium transporter 2)
- DRD2 (dopamine receptor D2)
- OPRM1 (opioid receptor mu 1)
- HLA-DRB1 (major histocompatibility complex, class II, DR beta 1)
- CHGA (chromogranin A)
- FTO (FTO alpha-ketoglutarate dependent dioxygenase)
- AR (androgen receptor)
- TUBGCP5 (tubulin gamma complex component 5)
- RAI1 (retinoic acid induced 1)
- DIO2 (iodothyronine deiodinase 2)
- HTR2C (5-hydroxytryptamine receptor 2C)
- SLC6A4 (solute carrier family 6 member 4)
- FASN (fatty acid synthase)
- NR3C1 (nuclear receptor subfamily 3 group C member 1)
- HLA-DQB1 (major histocompatibility complex, class II, DQ beta 1)
- TF (transferrin)
- COMT (catechol-O-methyltransferase)
- CFTR (CF transmembrane conductance regulator)
- APOE (apolipoprotein E)
- CYFIP1 (cytoplasmic FMR1 interacting protein 1)
- NPPB (natriuretic peptide B)

Gene set: psychological
